Organism: Sus scrofa
Source: Gene Ontology annotations
Aspect: cellular component
Evidence codes: IEA electronic annotation

Genes annotated directly (2):
- ATRX (ATRX chromatin remodeler): located in, IEA
- SIRT6 (sirtuin 6): located in, IEA

GO term: chromosome, subtelomeric region
A region of the chromosome, adjacent to the telomere (on the centromeric side) that contains repetitive DNA and sometimes genes. This region is usually heterochromatin.
Identifier: GO:0099115
Synonyms: subtelomere
Parent terms: is a chromosome, telomeric region
